# porphyrin-containing compound biosynthetic process

Organism: Macaca mulatta
Source: Gene Ontology annotations
Aspect: biological process
Evidence codes: IBA biological aspect of ancestor; IEA electronic annotation

The chemical reactions and pathways resulting in the formation of any member of a large group of derivatives or analogs of porphyrin. Porphyrin consists of a ring of four pyrrole nuclei linked each to the next at their alpha positions through a methine group.

Genes annotated directly (1):
- RSAD1 (radical S-adenosyl methionine domain containing 1): involved in, IBA; IEA

Genes annotated directly: involved in, IEA (4):
HMBS, UROD, CPOX, PPOX

Further genes annotated to more specific terms (14):
ABCB10, ALAD, ALAS1, ALAS2, ATP5IF1, COX10, COX15, FECH, FLVCR1, FXN, LOC702608, PGRMC1, TMEM14B, UROS

Identifier: GO:0006779
Parent terms: is a porphyrin-containing compound metabolic process; is a tetrapyrrole biosynthetic process
Child terms with annotated genes: uroporphyrinogen III biosynthetic process (1); heme biosynthetic process (18)
